# UC-1 iModulon

Organism: Escherichia coli K-12 MG1655
Source: iModulonDB, dataset precise1k
Method: independent component analysis of an RNA expression compendium
Expression variance explained: 0.46%

Member genes:
- yacL (b0119): UPF0231 family protein YacL [Function unknown]
- rpnC (b0132): recombination-promoting nuclease RpnC [Replication, recombination and repair]
- ybbC (b0498): PF15631 family protein YbbC [Function unknown]
- gstB (b0838): glutathione S-transferase GstB [Post-translational modification, protein turnover,and chaperones]
- ycaK (b0901): putative NAD(P)H-dependent oxidoreductase YcaK [Function unknown]
- msyB (b1051): acidic protein that suppresses heat sensitivity of a secY mutant [Function unknown]
- ydfT (b1559): Qin prophage; putative antitermination protein Q [Transcription]
- rem (b1561): Qin prophage; protein Rem
- ydhQ (b1664): adhesin-like autotransporter YdhQ [Cell wall/membrane/envelope biogenesis]
- yeaQ (b1795): PF04226 family protein YeaQ [Function unknown]
- yecH (b1906): DUF2492 domain-containing protein YecH [Function unknown]
- yecA (b1908): UPF0149 family protein YecA [Energy production and conversion]
- tcyJ (b1920): cystine ABC transporter periplasmic binding protein [Amino acid transport and metabolism]
- dsrB (b1952): protein DsrB [Function unknown]
- yodC (b1957): protein YodC [Function unknown]
- yedI (b1958): conserved inner membrane protein YedI [Function unknown]
- mqo (b2210): malate:quinone oxidoreductase [Energy production and conversion]
- yfdY (b2377): DUF2545 domain-containing protein YfdY [Function unknown]
- yffQ (b2448): CPZ-55 prophage; uncharacterized protein YffQ
- cas2 (b2754): CRISPR-associated endoribonuclease Cas2 [Replication, recombination and repair]
- mutM (b3635): DNA-formamidopyrimidine glycosylase [Replication, recombination and repair]
- frwD (b3953): putative PTS enzyme IIB component FrwD [Carbohydrate transport and metabolism]
- yjdI (b4126): PF06902 family protein YjdI [Function unknown]
- yjdJ (b4127): putative N-acetyltransferase YjdJ [Function unknown]
- chpS (b4224): ChpS antitoxin of the ChpB-ChpS toxin-antitoxin system [Transcription]
- chpB (b4225): endoribonuclease toxin ChpB [Signal transduction mechanisms]
- arfA (b4550): alternative ribosome-rescue factor A [Function unknown]

Function: Unknown
Category: Uncharacterized
